Organism: Candida tropicalis MYA-3404
Source: Gene Ontology annotations
Aspect: molecular function
Evidence codes: IEA electronic annotation

Genes annotated directly (1):
- CTRG_02415 (uncharacterized protein): enables, IEA

GO term: sulfuric ester hydrolase activity
Catalysis of the reaction: RSO-R' + H2O = RSOOH + R'H. This reaction is the hydrolysis of a sulfuric ester bond, an ester formed from sulfuric acid, O=SO(OH)2.
Identifier: GO:0008484
Synonyms: sulfatase activity; sulphuric ester hydrolase activity
Parent terms: is a hydrolase activity, acting on ester bonds
